# [2Fe-2S] cluster assembly

Organism: Schizosaccharomyces pombe
Source: Gene Ontology annotations
Aspect: biological process
Evidence codes: EXP inferred from experiment; IBA biological aspect of ancestor; IC inferred by curator; IDA direct assay; IEA electronic annotation; IGI genetic interaction; IPI physical interaction; ISO sequence orthology

The incorporation of two iron atoms and two sulfur atoms into an iron-sulfur cluster.

Genes annotated directly (7):
- nfs1 (cysteine desulfurase Nfs1): involved in, IC; IEA
- ssc1 (chaperone Ssc1): involved in, EXP PMID:26545917
- jac1 (DNAJ domain-containing protein Jac1): involved in, EXP PMID:26545917; IEA; IBA
- isu1 (Fe-sulfur cluster assembly protein Isu1): involved in, IDA PMID:11939799; IDA PMID:12102630; EXP PMID:26545917
- SPOM_SPAC4H3.09 (type II fatty acid synthase subunit): involved in, ISO PMID:27540631
- grx5 (monothiol glutaredoxin Grx5): involved in, IPI with isa1 PMID:20085751; IGI with SGD:S000005980 PMID:23615440; IEA
- mge1 (GrpE domain-containing chaperone mge1): involved in, ISO PMID:12756240

Genes annotated directly: involved in, IC (4):
- isd11 (Fe-sulfur cluster assembly protein Isd11)
- etp1 (monooxygenase-ferredoxin fusion protein)
- fxn1 (frataxin)
- arh1 (mitochondrial)

Identifier: GO:0044571
Synonyms: 2Fe-2S cluster assembly
Parent terms: is a iron-sulfur cluster assembly
